# l-amino acid transmembrane transporter activity

Organism: Homo sapiens
Source: Harmonizome dataset GO Molecular Function Annotations
Set type: molecular function
Association: gene-molecular function associations from curated gene annotations
Measurement: association by literature curation

Catalysis of the transfer of an L-amino acid from one side of a membrane to the other. L-amino acids are the L-enantiomers of amino acids. (Gene Ontology, GO_0015179)

Genes (42):
- SLC7A9 (solute carrier family 7 member 9)
- SLC1A2 (solute carrier family 1 member 2)
- SLC17A8 (solute carrier family 17 member 8)
- SLC7A2 (solute carrier family 7 member 2)
- SLC66A1 (solute carrier family 66 member 1)
- SLC43A2 (solute carrier family 43 member 2)
- SLC7A8 (solute carrier family 7 member 8)
- SLC43A1 (solute carrier family 43 member 1)
- SLC1A3 (solute carrier family 1 member 3)
- SLC7A10 (solute carrier family 7 member 10)
- SLC25A13 (solute carrier family 25 member 13)
- SLC36A3 (solute carrier family 36 member 3)
- OCA2 (OCA2 melanosomal transmembrane protein)
- SLC38A3 (solute carrier family 38 member 3)
- SERINC1 (serine incorporator 1)
- SLC6A15 (solute carrier family 6 member 15)
- SLC17A6 (solute carrier family 17 member 6)
- SLC6A9 (solute carrier family 6 member 9)
- SLC38A5 (solute carrier family 38 member 5)
- SLC6A5 (solute carrier family 6 member 5)
- SLC1A4 (solute carrier family 1 member 4)
- SLC32A1 (solute carrier family 32 member 1)
- SLC7A3 (solute carrier family 7 member 3)
- SERINC5 (serine incorporator 5)
- SLC7A11 (solute carrier family 7 member 11)
- SLC1A6 (solute carrier family 1 member 6)
- SLC1A1 (solute carrier family 1 member 1)
- SLC15A4 (solute carrier family 15 member 4)
- SLC1A5 (solute carrier family 1 member 5)
- SLC25A12 (solute carrier family 25 member 12)
- SLC1A7 (solute carrier family 1 member 7)
- SLC3A1 (solute carrier family 3 member 1)
- SLC17A7 (solute carrier family 17 member 7)
- SLC7A5 (solute carrier family 7 member 5)
- CTNS (cystinosin, lysosomal cystine transporter)
- SLC36A2 (solute carrier family 36 member 2)
- SLC38A7 (solute carrier family 38 member 7)
- SLC25A22 (solute carrier family 25 member 22)
- SLC25A15 (solute carrier family 25 member 15)
- SERINC2 (serine incorporator 2)
- SERINC3 (serine incorporator 3)
- SLC36A1 (solute carrier family 36 member 1)

Link: http://amigo.geneontology.org/amigo/term/GO:0015179
